ribose phosphate biosynthetic process
Canis lupus familiaris, Gene Ontology annotations

The chemical reactions and pathways resulting in the formation of ribose phosphate, any phosphorylated ribose sugar.

Identifier: GO:0046390
Synonyms: ribose phosphate anabolism; ribose phosphate biosynthesis; ribose phosphate formation; ribose phosphate synthesis
Parent terms: is a ribose phosphate metabolic process; is a organophosphate biosynthetic process; is a carbohydrate derivative biosynthetic process
Child terms with annotated genes: 5-phosphoribose 1-diphosphate biosynthetic process (6); ribonucleotide biosynthetic process (150)
Aspect: biological process
Evidence codes: IEA electronic annotation

Genes annotated directly (1):
- G6PD (glucose-6-phosphate dehydrogenase): involved in, IEA

Further genes annotated to more specific terms (156):
A0A8I3Q3V2, UCK2, DHODH, NME1, ATP5PO, ATP5F1B, ATP5F1E, ATP5F1C, PRTFDC1, CMPK1, A0A8I3RZX0, ADCY3, APRT, A0A8I3PC93, PRPS1L1, A0A8I3PYV1, NPPC, ADCY10, A0A8I3RXW2, AK4, A0A8I3N496, NME4, TGFB1, LOC102156885, A0A8I3N0R2,
A0A8I3S4V2, ATP5F1A, ADA, A0A8I3RYY3, A0A8I3S1H3, ATP5MC2, PRPS2, A0A8I3RZC5, ATP5MC3, ADCY9, PFAS, GUCY2F, COX11, ADSS2, A0A8I3MB71, LOC119866701, LOC100685007, ADCY2, GMPS, LOC102156116, A0A8I3NY31, NME9, ATP5MG, PRPSAP1, A0A8I3P5G0,
A0A8I3SBB6, MIMS2, LOC102151128, ADK, PAPSS1, LOC102157398, NPPB, NME5, GUCY1B1, ATP5MC1, NME7, A0A8I3P3A2, ATP8, PRPSAP2, A0A8I3NQ83, CTPS2, A0A8I3P7K9, STOML2, GUCY2D, A0A8I3Q3L5, ADCY4, AMPD1, PAICS, E2RHH8, A0A8I3MKT0,
GUK1, NPR1, A0A8I3PUD1, ADCY6, A0A8I3NS85, A0A8I3NNM6, LOC119872230, ADCY7, RFK, LOC119867101, A0A8I3Q3T4, AK3, A0A8I3RTP7, LOC610725, LOC482600, A0A8I3NZZ6, ATIC, A0A8I3NGE7, LOC102154486, A0A8I3PFP3, LOC102155863, IMPDH1, UCKL1, A0A8I3NAZ1, CTPS1,
PRPS1, A0A8I3P9E7, PAPSS2, CAD, HPRT1, NME2, NPR2, A0A8I3NMI0, A0A8I3QA49, LOC608048, LOC102151342, ADCY8, A0A8I3P208, UMPS, NME6, AK1, A0A8I3NUP2, A0A8I3PX73, A0A8I3NBQ2, NUDT2, PPAT, AMPD2, LOC100683222, A0A8I3NTN5, A0A8I3N5P6,
NPPA, A0A8I3PXG0, A0A8I3N318, AK2, LOC100855425, A0A8I3NB76, LOC483943, A0A8I3PSY6, LOC102154372, GART, LOC102151856, ATP5F1D, GUCY2C, A0A8I3NYX1, GUCY1A2, UCK1, IMPDH2, ATP5ME, ATP5PF, ATP6, A0A8I3PM93, DCK, A0A8I3RUV0, AMPD3, A0A8I3MA15,
ADCY5, GUCY1A1, ADSS1, A0A8I3PI79, ADCY1, ADSL
